Organism: Homo sapiens
Source: Harmonizome
curated annotations of genes with molecular functions

TYMS (thymidylate synthase activity; Catalysis of the reaction: 5,10-methylenetetrahydrofolate + dUMP = 7,8-dihydrofolate + thymidylate. (Gene Ontology, GO_0004799))
LEP, SNX1, SNX2, SNX4 (leptin receptor binding; Interacting selectively and non-covalently with the leptin receptor. (Gene Ontology, GO_1990460))
TPK1 (UTP thiamine diphosphokinase activity)
GRHPR (hydroxypyruvate reductase (NADH) activity)
AGTR1, AGTR2, PMPCB (angiotensin receptor activity; Combining with angiotensin to initiate a change in cell activity. (Gene Ontology, GO_0001595))
IL2RA, IL2RB, IL2RG (interleukin-2 binding; Interacting selectively and non-covalently with interleukin-2. (Gene Ontology, GO_0019976))
C3AR1, C5AR1, C5AR2, CR1, NDUFA2 (opsonin receptor activity; Combining with an opsonin and transmitting the signal from one side of the membrane to the other to initiate a change in cell activity. (Gene Ontology, GO_0001847))
BLVRA (biliberdin reductase (NAD+) activity)
UMPS (orotidine-5'-phosphate decarboxylase activity; Catalysis of the reaction: H(+) + orotidine 5'-phosphate = CO(2) + UMP. (Gene Ontology, GO_0004590))
ABCA2, ABCB1, ABCB4 (ceramide floppase activity)
MFSD1 (dipeptide uniporter activity)
ETNPPL (ethanolamine-phosphate phospho-lyase activity; Catalysis of the reaction: H(2)O + phosphoethanolamine = acetaldehyde + NH(4)(+) + phosphate. (Gene Ontology, GO_0050459))
PLOD1, PLOD2, PLOD3 (procollagen-lysine 5-dioxygenase activity; Catalysis of the reaction: procollagen L-lysine + 2-oxoglutarate + O2 = procollagen 5-hydroxy-L-lysine + succinate + CO2. (Gene Ontology, GO_0008475))
DARS1, DARS2 (aspartate-tRNA ligase activity; Catalysis of the reaction: ATP + L-aspartate + tRNA(Asp) = AMP + diphosphate + L-aspartyl-tRNA(Asp). (Gene Ontology, GO_0004815))
RPIA (ribose-5-phosphate isomerase activity; Catalysis of the reaction: D-ribose 5-phosphate = D-ribulose 5-phosphate. (Gene Ontology, GO_0004751))
TACR1, TACR2, TACR3 (tachykinin receptor activity; Combining with a tachykinin neuropeptide and transmitting the signal across the membrane by activating an associated G-protein. (Gene Ontology, GO_0004995))
FASN (S-acetyltransferase activity; Catalysis of the transfer of an acetyl group to a sulfur atom on the acceptor molecule. (Gene Ontology, GO_0016418))
DECR1, DECR2, PECR (2,4-dienoyl-CoA reductase (NADPH) activity; Catalysis of the reaction: trans-2,3-didehydroacyl-CoA + NADP+ = trans,trans-2,3,4,5-tetradehydroacyl-CoA + NADPH + H+. (Gene Ontology, GO_0008670))
ALOX12, ALOX15, ALOX15B (linoleate 13S-lipoxygenase activity; Catalysis of the reaction: linoleate + O2 = (9Z,11E)-(13S)-13-hydroperoxyoctadeca-9,11-dienoate. (Gene Ontology, GO_0016165))
CHI3L1, CHI3L2, CHIA, CHIT1, CTBS, OVGP1 (chitinase activity; Catalysis of the hydrolysis of (1->4)-beta linkages of N-acetyl-D-glucosamine (GlcNAc) polymers of chitin and chitodextrins. (Gene Ontology, GO_0004568))
ALDH3A2 (long-chain-alcohol oxidase activity; Catalysis of the reaction: 2 long-chain alcohol + O2 = 2 long-chain aldehyde + 2 H2O. (Gene Ontology, GO_0046577))
CD300LF, IL4, PIBF1 (interleukin-4 receptor binding; Interacting selectively and non-covalently with the interleukin-4 receptor. (Gene Ontology, GO_0005136))
MECR (enoyl-[acyl-carrier-protein] reductase activity (NAD(P)H))
SRMS (spermidine synthase activity; Catalysis of the reaction: S-adenosylmethioninamine + putrescine = 5'-methylthioadenosine + spermidine. (Gene Ontology, GO_0004766))
TRMT11 (tRNA (guanine(10)-N2)-methyltransferase activity)
ADRA2A, ADRA2B, ADRA2C (alpha2-adrenergic receptor activity; Combining with epinephrine or norepinephrine to initiate a change in cell activity via activation of a G protein, with pharmacological characteristics of alpha2-adrenergic receptors; the activity involves transmitting the signal to the Gi alpha subunit of a heterotrimeric G protein. (Gene Ontology, GO_0004938))
PRDX3 (NADH-dependent peroxiredoxin activity)
CD4 (interleukin-16 binding)
CDIPT (CDP-diacylglycerol-inositol 3-phosphatidyltransferase activity; Catalysis of the reaction: myo-inositol + CDP-diacylglycerol = 1-phosphatidyl-1D-myo-inositol + CMP + H(+). (Gene Ontology, GO_0003881))
AKR1C3, SRD5A2, SRD5A3 (enone reductase activity; Catalysis of the reaction: an enone + NADPH + H+ = a ketone + NADP+. (Gene Ontology, GO_0035671))

Collection: GO Molecular Function Annotations 2025
